Organism: Drosophila melanogaster
Source: Gene Ontology annotations
Aspect: molecular function
Evidence codes: IBA biological aspect of ancestor; IEA electronic annotation; IPI physical interaction; ISA sequence alignment

Genes annotated directly (3):
- spoon (spoonbill): enables, IPI with bsk PMID:36858008
- syd (sunday driver): enables, IBA
- abs (abstrakt): enables, IEA

Shown not to apply (1):
- Aplip1 (APPL-interacting protein 1): enables, IPI with bsk PMID:11912189; ISA PMID:11912189

GO term: JUN kinase binding
Binding to JUN kinase, an enzyme that catalyzes the phosphorylation and activation of members of the JUN family.
Identifier: GO:0008432
Synonyms: JNK binding
Parent terms: is a protein kinase binding
